Organism: Drosophila melanogaster
Source: Gene Ontology annotations
Aspect: molecular function
Evidence codes: IBA biological aspect of ancestor; IDA direct assay; IEA electronic annotation

Genes annotated directly (6):
- larp (La related protein): enables, IDA PMID:35413237; IEA
- LS2 (Large Subunit 2): enables, IBA
- Srp54 (Splicing regulatory protein 54): enables, IDA PMID:9710626
- Sxl (Sex lethal): enables, IDA PMID:10617208; IDA (has input tra) PMID:7680770
- U2af38 (U2 small nuclear riboprotein auxiliary factor 38): enables, IDA PMID:9632785
- U2af50 (U2 small nuclear riboprotein auxiliary factor 50): enables, IDA PMID:9632785; IBA

Complexes and other annotated entities (1):
- U2 small nuclear ribonucleoprotein auxiliary factor complex: enables, IDA PMID:9632785

Further genes annotated to more specific terms (5):
fne, ssx, elav, snf, Rbp6

GO term: poly-pyrimidine tract binding
Binding to a stretch of pyrimidines (cytosine or uracil) in an RNA molecule.
Identifier: GO:0008187
Parent terms: is a single-stranded RNA binding
Child terms with annotated genes: poly(U) RNA binding (6)
